# MP_CRANIORACHISCHISIS

Organism: Mus musculus
Source: MSigDB 2026.2.Mm, Mammalian Phenotype Ontology

the most severe form of neural tube defect leaving the neural tube open from the midbrain or rostral hindbrain to the base of the spine; in mammals, craniorachischisis arises as a failure of a de novo closure event occurring during primary neurulation at the boundary of the future hindbrain and cervical spine (day 22 postfertilization in humans and E8.5 in mice); craniorachischisis totalis, the most complete form of craniorachischisis, presents anencephaly and total spina bifida together and is lethal

Members (17):
Celsr1, Myo10, Amt, Scrib, Ptch1, Sec24b, Ptk7, Pkn2, Slc25a32, Csnk2a1, Trp53bp2, Lrp6, Map3k4, Vangl2, Ankmy2, Fgfr1, Mthfd1l

Exact source: MP:0008784
